Organism: Canis lupus familiaris
Source: Gene Ontology annotations
Aspect: biological process
Evidence codes: IEA electronic annotation

Genes annotated directly (1):
- SPHK1 (sphingosine kinase 1): involved in, IEA

GO term: negative regulation of ceramide biosynthetic process
Any process that stops, prevents or reduces the frequency, rate or extent of a ceramide biosynthetic process.
Identifier: GO:1900060
Synonyms: down regulation of ceramide anabolism; down regulation of ceramide biosynthesis; down regulation of ceramide formation; down regulation of ceramide synthesis; down-regulation of ceramide anabolism; down-regulation of ceramide biosynthesis
Parent terms: is a negative regulation of sphingolipid biosynthetic process; is a regulation of ceramide biosynthetic process
Regulates: negatively regulates ceramide biosynthetic process
